# Indapamide Action Pathway

Organism: Rattus norvegicus
Source: SMPDB, Enrichment Map gene sets
Note: members projected from human orthologs

Genes (29):
- Slc7a6 (solute carrier family 7 member 6)
- Slc1a1 (solute carrier family 1 member 1)
- Slc7a5 (solute carrier family 7 member 5)
- Slc22a2 (solute carrier family 22 member 2)
- Slc38a4 (solute carrier family 38, member 4)
- Slc7a8 (solute carrier family 7 member 8)
- Atp1a1 (ATPase Na+/K+ transporting subunit alpha 1)
- Slc12a6 (solute carrier family 12, member 6)
- Nr3c2 (nuclear receptor subfamily 3, group C, member 2)
- Fxyd2 (FXYD domain-containing ion transport regulator 2)
- Slc14a2 (solute carrier family 14 member 2)
- Slc12a1 (solute carrier family 12 member 1)
- Atp1b1 (ATPase Na+/K+ transporting subunit beta 1)
- Slc3a1 (solute carrier family 3 member 1)
- Atp1b3 (ATPase Na+/K+ transporting subunit beta 3)
- Scnn1g (sodium channel epithelial 1 subunit gamma)
- Slc6a20a (solute carrier family 6 member 20a)
- Clcnkb (chloride voltage-gated channel Kb)
- Slc22a6 (solute carrier family 22 member 6)
- Atp1a4 (ATPase Na+/K+ transporting subunit alpha 4)
- Atp1a3 (ATPase Na+/K+ transporting subunit alpha 3)
- Slc7a9 (solute carrier family 7 member 9)
- Atp1b2 (ATPase Na+/K+ transporting subunit beta 2)
- Atp1a2 (ATPase Na+/K+ transporting subunit alpha 2)
- Slc3a2 (solute carrier family 3 member 2)
- Slc7a7 (solute carrier family 7 member 7)
- Slc12a3 (solute carrier family 12 member 3)
- Scnn1b (sodium channel epithelial 1 subunit beta)
- Scnn1a (sodium channel epithelial 1 subunit alpha)

Identifier: SMP0000110
